Igf1
Rattus norvegicus, miEAA, miRTarBase mature

microRNAs (3):
- rno-miR-1-3p
- rno-miR-206-3p
- rno-miR-320-3p
